Gene list: endodermal cell fate commitment (GO:0001711)
Species: Caenorhabditis elegans
Database: WormEnrichr library Coexpression Predicted GO Biological Process 2018
Set type: genes predicted for the term from their co-expression with genes already linked to it

Genes (56):
hcp-6, swsn-2.2, hlh-2, amx-1, plk-1, lag-1, rnr-1, cht-1, alg-2, mrg-1, pbrm-1, mcm-7, nasp-2, kle-2, ced-4, pap-1, tba-1, flh-1, jmjd-2, mcm-4, capg-2, sur-2, dpff-1, patr-1, wdr-5.1,
dpl-1, spr-3, pcn-1, act-2, cam-1, hel-1, lin-54, cyb-1, tlk-1, cdl-1, lin-35, mis-12, asd-1, cdk-1, fzy-1, tam-1, ulp-2, vang-1, sex-1, hsr-9, sdc-1, hst-6, nrde-3, meg-2, ergo-1,
zen-4, cdk-4, efl-1, lin-53, swan-1, unc-37
